GOBP_REGULATION_OF_MICROVILLUS_ORGANIZATION
Homo sapiens, MSigDB 2026.2.Hs, GO biological process

regulation of microvillus organization

Exact source: GO:0032530

Members (16):
- ATP8B1 (ATPase phospholipid transporting 8B1)
- CDHR2 (cadherin related family member 2)
- CDHR5 (cadherin related family member 5)
- EZR (ezrin)
- FSCN1 (fascin actin-bundling protein 1)
- PLS1 (plastin 1)
- PODXL (podocalyxin like)
- RAP1GAP (RAP1 GTPase activating protein)
- RAP2A (RAP2A, member of RAS oncogene family)
- RAPGEF2 (Rap guanine nucleotide exchange factor 2)
- RAPGEF6 (Rap guanine nucleotide exchange factor 6)
- STK26 (serine/threonine kinase 26)
- TNIK (TRAF2 and NCK interacting kinase)
- TWF2 (twinfilin actin binding protein 2)
- USH1C (USH1 protein network component harmonin)
- VIL1 (villin 1)
